Myeloid cell, Synovial fluid
Homo sapiens, CellMarker 2.0

Cell Ontology: CL:0000763
Papers: Multiparameter Analysis Identifies Heterogeneity in Knee Osteoarthritis Synovial Responses. Arthritis & rheumatology (Hoboken, N.J.) 2019 (PMID 31702112)
Tissue: Synovial fluid
Condition: normal

Marker genes (2):
- ITGAM (integrin subunit alpha M): review (PMID 31702112)
- HLA-DR: review (PMID 31702112)
